Compound: flavin mononucleotide
Species: Homo sapiens
Database: Probes & Drugs

Targets (13):
- ADRA1A (adrenoceptor alpha 1A): cellular pActivity 5.11
- ADRB2 (adrenoceptor beta 2): cellular pActivity 5.54
- CACNA1C (calcium voltage-gated channel subunit alpha1 C): biochemical pActivity 4.82
- ESR1 (estrogen receptor 1): biochemical pActivity 5.43
- GROL: biochemical pActivity 5.09
- GROS: biochemical pActivity 5.09
- HSPD1 (heat shock protein family D (Hsp60) member 1): biochemical pActivity 4.1
- HSPE1 (heat shock protein family E (Hsp10) member 1): biochemical pActivity 4.1
- HTR2C (5-hydroxytryptamine receptor 2C): biochemical pActivity 4.62
- NR3C1 (nuclear receptor subfamily 3 group C member 1): biochemical pActivity 4.72
- PTGS1 (prostaglandin-endoperoxide synthase 1): biochemical pActivity 6.05
- PTGS2 (prostaglandin-endoperoxide synthase 2): biochemical pActivity 4.85
- TST (thiosulfate sulfurtransferase): biochemical pActivity 6.42
